GO term: temperature-gated cation channel activity
Species: Macaca mulatta
Database: Gene Ontology annotations
Description: Enables the transmembrane transfer of a cation by a channel that opens in response to a temperature stimulus (e.g. exposure to a temperature range different than the optimal temperature for that organism).
Identifier: GO:0097604
Synonyms: temperature gated cation channel activity; temperature-activated cation channel activity; temperature-dependent cation channel activity
Parent terms: is a monoatomic cation channel activity; is a temperature-gated ion channel activity
Aspect: molecular function
Evidence codes: IEA electronic annotation

Genes annotated directly (1):
- TRPA1 (transient receptor potential cation channel subfamily A member 1): enables, IEA
